Organism: Homo sapiens
Source: ChEA3 tissue library, heart
Content: genes co-expressed with the factor in samples of this tissue

Co-expressed genes (300):
SASS6, NVL, B4GALT6, ORC3, SETD4, ZNF140, FBXO16, ELP3, TBCE, ZNF670, CCNC, MCM9, RMP64, CNOT10, CBLL1, CCDC18, PACRGL, ZNF569, STX18, HAUS8, NSMCE2, USP30, PARP11, P2RX4, MAPKAPK5,
CDC123, NUP88, CCDC181, ZNF225, GABPB1, ZNF846, TMEM87A, MPHOSPH10, EML6, DHX57, POLD3, COP1, PIP4P2, RAD17, NBR2, GTF3C3, SCGB2B2, PHLPP2, TTF2, TBP, DMC1, DZANK1, FAM204A, ZBTB14, CEP152,
TDRKH, SAAL1, POT1, MACROD2, PTPN7, DPH5, LARP7, CMSS1, RP11-762I7.5, NSUN6, KRABD4, NCAPD3, PAXIP1, WDR70, RAD52, TIAM2, TTC5, AMN1, ZNF418, RBM19, DGCR8, ZNF410, POLE2, SOX5, ZNF135,
NUP160, UTP15, ZNF101, C21orf91, BEND7, ZFP69, ZBTB35, WRN, MARK1, RNF2, OFD1, OBI1, ZNF700, SUPT20H, ASXL3, EPC1, ZSCAN20, TMEM18, TIAL1, ZNF778, ZNF780A, ALKAL2, BLM, ZNF559-ZNF177, ASB9,
ZNF714, THRAP3, CPAP, DONSON, TCTN2, LSG1, TLK2, PSMC3IP, COG7, HROB, PSMD6, HSPA14, ENTPD3, MIOS, NUDT6, COG2, TRNAU1AP, PRPF4, FSAF1, ZKSCAN2, KATNAL2, HEMK2, FAR2, ZNF557, ZNF420,
SLC4A1AP, PSPC1, PIWIL4, ZFP1, ZFP82, CENPI, SIAH1, HAUS6, PCTP, ZMYM4, ZNF18, HAUS2, ZNF182, XKR5, LRIF1, MLH1, CHTOP, MNAT1, ZNF625, MCM8, ARMCX4, CDC45, STIL, LARS1, GDPD1,
ZNF45, RBAK-RBAKDN, RAD51C, PSMB7, PPFIA1, DEPDC5, SLC6A12, ZNF573, TMCO6, HDAC8, UMPS, DENND6A, ZNF143, ELMO2, PEX1, FRRS1, SPIN4, PARP6, MTRR, FAM47E, ZNF346, PSME3, RNASEH2B, CTCF, LRRC34,
CDKN3, RBM34, ZNF202, CEP89, DUS2, ZNF782, ZNF461, RBM26, GPRASP3, CDK5RAP1, STX17, INTS8, PKP4, OXNAD1, DNAAF11, NDE1, U2SURP, CENPN, ABRAXAS1, ZNF223, DNAJC16, GTPBP10, DNMBP, POLR1C, RPRD1A,
C12orf43, GEMIN5, SMCO4, MORN1, FOXP2, BACH2, ANGEL2, CDKN2AIP, DCLRE1C, TTC21B, PRDM15, NDUFV2, SECISBP2, SMAD1, RAD54L2, MSANTD2, ZNF571, PRIMPOL, ULK4, THOC5, TUBA1B, BEND3, ZNF256, CAPN14, TMEM62,
FSHR, SLX4, DIRC3, APIP, ATP6V0A2, LEMD3, IMPACT, ADGRE2, R3HDM1, RBBP8, PGPEP1L, ZNF133, INTS9, IFT122, TSLIG2, UMAD1, EXO1, DROSHA, NHEJ1, CCDC150, EIF2B4, LILRB4, NUP107, MED12, PCGF3,
TRIT1, ORC2, KIF25, CLPB, TRAPPC13, CD96, PPP1R36, UBE2K, CSPP1, TOE1, MAP3K4, EXOSC10, NUP214, ZNF234, PARN, NUBP1, MBIP, TRAIP, MPHOSPH6, ACTR5, PAK1IP1, FCRL1, MTERF1, B3GALNT2, SGO1,
FGGY, PMS2, CDC27, ZNF701, GDAP1, PATL1, TTLL1, SLC35G1, POLA2, ELMO1, PHF12, ZNF236, IFT54, TFAM, INTS14, GALNT11, NSL1, CIP2A, AGK, RBM4B, TMEM254, DYRK2, SENP1, PRKAB1, PNPLA4

Transcription factor: ZNF530 (zinc finger protein 530)
